pigment metabolic process involved in pigmentation
Bos taurus, Gene Ontology annotations

The chemical reactions and pathways involving a pigment, any general or particular coloring matter in living organisms, resulting in the deposition or aggregation of pigment in an organism, tissue or cell.

Identifier: GO:0043474
Parent terms: is a pigment metabolic process; part of pigmentation
Aspect: biological process
Evidence codes: IEA electronic annotation

Genes annotated directly (1):
- MFSD12 (major facilitator superfamily domain containing 12): involved in, IEA
